ARHGEF2-AS1
Homo sapiens, Enrichr library lncHUB lncRNA Co-Expression

Set type: genes whose expression correlates most with the named gene across public RNA-seq samples
Resource: https://amp.pharm.mssm.edu/lnchub/

Genes (100):
ABCA3, ABO, AGER, AHCYL2, AKAP13, ALDH3B1, ALOX5, ANXA3, AP1S3, ARHGAP27, ATP11A, ATP13A4, C11orf42, C1orf210, C3orf52, CA13, CAPN8, CAPN9, CCDC186, CD46, CD55, CDC42BPG, CDS1, CLDN7, COL4A3,
DAPK2, DOCK9, DOK4, DTX4, EPCAM, EPS8L3, ESYT3, EZR, FBXO34, FCHO2, FHIP1B, FLRT3, GALNT12, GALNT5, GCC2, GFPT1, GPRC5A, GSAP, ITPR3, KCNK5, LIPH, LLGL2, LMO7, LRRC36, LRRK2,
MACC1, MCU, MST1R, MTHFR, MTMR11, MUC1, MVP, MYH14, MYO1D, MYO5B, MYO5C, NKX2-1, OCLN, OSBPL7, PARP4, PDCD6IP, PDE4C, PLCH1, PLEKHA7, PLS1, PRR15L, RALGPS1, RASEF, RBM47, RBMS2,
RIPK3, RTKN2, SACK1E, SAMD12, SDC4, SELENBP1, SFTA3, SFTPA1, SFTPA2, SFTPC, SFTPD, SGMS2, SH2D4A, SH3BGRL2, SHROOM4, SLC34A2, SLC9C1, SPATA6L, SPRING1, TMEM125, TMEM243, TMEM63A, TNFSF12-TNFSF13, TNFSF13, ZNF19
